rcc2
Homo sapiens, Harmonizome dataset GeneRIF Biological Term Annotations

regulator of chromosome condensation 2.  (NCBI Entrez Gene Database, 55920)

Set type: biological term
Association: gene-biological term associations from literature-supported statements describing functions of genes
Measurement: association by literature curation

Genes (7):
MIR29C, RCC2, XRCC5, ARF6, DDX21, HNRNPC, RAC1
